Organism: Caenorhabditis elegans
Source: WormEnrichr library Coexpression Predicted GO Molecular Function 2018
Set type: genes predicted for the term from their co-expression with genes already linked to it

Genes (89):
- aat-6 (Amino acid transporter protein 6)
- AC3.5 (Aminopeptidase;Aminopeptidase-like protein AC3.5)
- ads-1 (Alkyldihydroxyacetonephosphate synthase)
- alh-3 (10-formyltetrahydrofolate dehydrogenase)
- alh-6 (Aldehyde dehydrogenase domain-containing protein;L-glutamate gamma-semialdehyde dehydrogenase)
- anmt-3 (Nicotinamide N-methyltransferase-like)
- asb-2 (ATP synthase F(0) complex subunit B2, mitochondrial)
- asg-2 (putative ATP synthase subunit g 2, mitochondrial)
- atgp-1 (Aamy domain-containing protein;alpha-glucosidase)
- best-14 (Bestrophin homolog 14)
- C05C8.7 (mannose-6-phosphate isomerase)
- C18B2.5 (G domain-containing protein)
- C26B9.5 (Serine protease K12H4.7)
- C31H5.6 (BAAT/Acyl-CoA thioester hydrolase C-terminal domain-containing protein;BAAT/acyl-CoA thioester hydrolase protein)
- cah-4 (Alpha-carbonic anhydrase domain-containing protein)
- cal-5 (EF-hand domain-containing protein)
- ceeh-1 (Epoxide hydrolase 1)
- cept-1 (diacylglycerol cholinephosphotransferase)
- cpr-5 (Cathepsin B-like cysteine proteinase 5)
- cpz-2 (cathepsin X)
- csq-1 (Calsequestrin)
- ctsa-2 (Carboxypeptidase)
- ctsa-3.1 (Serine carboxypeptidase ctsa-3.1)
- daf-22 (Non-specific lipid-transfer protein-like 2)
- dhs-21 (L-xylulose reductase)
- egl-15 (Myoblast growth factor receptor egl-15;receptor protein-tyrosine kinase)
- egl-44 (TEA domain-containing protein;Transcription enhancer factor-like protein egl-44)
- elo-2 (Long chain fatty acid elongase 2)
- endu-1 (Endoribonuclease endu-1)
- exc-15 (NADP-dependent oxidoreductase domain-containing protein)
- F22E12.1 (BPTI/Kunitz inhibitor domain-containing protein)
- F26E4.3 (putative peptidase C1-like protein F26E4.3)
- F32H5.1 (Peptidase C1A papain C-terminal domain-containing protein)
- fut-1 (Alpha-(1,3)-fucosyltransferase fut-1)
- gba-1 (Putative glucosylceramidase 1)
- gcst-1 (Aminomethyltransferase)
- glna-2 (Putative glutaminase 2;glutaminase)
- glt-1 (Excitatory amino acid transporter)
- got-1.2 (Aspartate aminotransferase, cytoplasmic)
- gpa-17 (G Protein, Alpha subunit)
- gsnl-1 (Gelsolin-like protein 1)
- gst-36 (putative glutathione S-transferase gst-36)
- gta-1 (putative 4-aminobutyrate aminotransferase, mitochondrial)
- haao-1 (3-hydroxyanthranilate 3,4-dioxygenase)
- haf-4 (ABC-type antigen peptide transporter)
- haf-9 (ABC-type antigen peptide transporter)
- hex-2 (beta-N-acetylhexosaminidase)
- hmit-1.3 (Proton myo-inositol cotransporter hmit-1.3)
- inx-12 (Innexin-12)
- inx-13 (Innexin)
- inx-15 (Innexin)
- inx-16 (Innexin-16)
- inx-17 (Innexin-17)
- inx-5 (Innexin-5)
- K07E3.4 (formate--tetrahydrofolate ligase)
- kgb-1 (GLH-binding kinase 1)
- lev-11 (Levamisole resistant protein 11;Tropomyosin;Tropomyosin isoforms a/b/d/f;Tropomyosin isoforms c/e)
- mca-2 (Calcium-transporting ATPase)
- mct-3 (Major facilitator superfamily (MFS) profile domain-containing protein)
- mct-4 (MFS domain-containing protein;Major facilitator superfamily (MFS) profile domain-containing protein)
- mdl-1 (Mad-like protein 1)
- nac-1 (Sodium-dependent low-affinity dicarboxylate transporter 1)
- nhr-8 (Nuclear hormone receptor family member nhr-8)
- nhx-2 (Na(+)/H(+) exchanger protein 2)
- nkb-3 (Sodium/potassium-transporting ATPase subunit beta;putative sodium/potassium-transporting ATPase subunit beta-3)
- pcp-1 (Putative serine protease pcp-1)
- pept-1 (Peptide transporter family 1)
- pmt-1 (Phosphoethanolamine N-methyltransferase 1)
- qdpr-1 (Dihydropteridine reductase)
- R07E3.1 (Papain family cysteine protease;Pept_C1 domain-containing protein)
- R09F10.1 (Papain family cysteine protease)
- rhr-1 (Ammonium transporter AmtB-like domain-containing protein)
- sdha-1 (Succinate dehydrogenase)
- soc-2 (Leucine-rich repeat protein soc-2)
- trak-1 (HAP1 N-terminal domain-containing protein)
- ugt-48 (Putative UDP-glucuronosyltransferase ugt-48)
- unc-43 (Calcium/calmodulin-dependent protein kinase II association-domain domain-containing protein;Calcium/calmodulin-dependent protein kinase type II)
- vha-11 (V-type proton ATPase subunit C)
- vha-12 (V-type proton ATPase subunit B 1)
- vha-16 (V-type proton ATPase subunit)
- vha-4 (V-type proton ATPase 21 kDa proteolipid subunit c'')
- vha-5 (V-type proton ATPase 116 kDa subunit a 2)
- W02B12.1 (Lipase_GDSL domain-containing protein)
- Y105C5A.24 (Protein kinase domain-containing protein)
- Y32F6A.4 (Amino acid transporter transmembrane domain-containing protein)
- ZC443.1 (NADP-dependent oxidoreductase domain-containing protein)
- zipt-13 (Zrt (ZRT), Irt- (IRT-) like Protein Transporter)
- zmp-3 (Matrix metalloproteinase-C)
- zyx-1 (Zyxin)

Gene list: urea transmembrane transporter activity (GO:0015204)
